# monovalent inorganic cation transmembrane transporter activity

Organism: Homo sapiens
Source: miEAA, miRPathDB GO Molecular function mature

microRNAs (5):
- hsa-miR-205-5p
- hsa-miR-21-5p
- hsa-miR-3201
- hsa-miR-451a
- hsa-miR-4791
